Organism: Homo sapiens
Source: Gene Ontology annotations
Aspect: cellular component
Evidence codes: IBA biological aspect of ancestor; IDA direct assay; IEA electronic annotation

Genes annotated directly (2):
- ATXN7L3 (ataxin 7 like 3): part of, IDA PMID:27601583; IBA; IEA
- ENY2 (ENY2 transcription and export complex 2 subunit): part of, IDA PMID:27601583; IBA; IEA

GO term: DUBm complex
A protein complex that forms part of SAGA-type complexes SAGA and SLIK, and mediates deubiquitination of histone H2B. In S. cerevisiae, the DUBm consists of the proteins Ubp8p, Sgf11p, Sus1p, and Sgf73p.
Identifier: GO:0071819
Synonyms: deubiquitinating module; deubiquitination module
Parent terms: is a nuclear protein-containing complex
